Organism: Homo sapiens
Source: Enrichr library DisGeNET
Set type: genes associated with a disease
Resource: https://www.disgenet.org

Genes (19):
- SLC6A6 (solute carrier family 6 member 6)
- GHRHR (growth hormone releasing hormone receptor)
- PGR (progesterone receptor)
- ERVW-1 (endogenous retrovirus group W member 1, envelope)
- S100A6 (S100 calcium binding protein A6)
- RB1 (RB transcriptional corepressor 1)
- CYP19A1 (cytochrome P450 family 19 subfamily A member 1)
- PLIN2 (perilipin 2)
- GHRH (growth hormone releasing hormone)
- NFE2L2 (NFE2 like bZIP transcription factor 2)
- GABPA (GA binding protein transcription factor subunit alpha)
- SLC6A4 (solute carrier family 6 member 4)
- SLC1A5 (solute carrier family 1 member 5)
- ABCG2 (ATP binding cassette subfamily G member 2 (JR blood group))
- SLC5A5 (solute carrier family 5 member 5)
- CSH2 (chorionic somatomammotropin hormone 2)
- CSH1 (chorionic somatomammotropin hormone 1)
- KDR (kinase insert domain receptor)
- CRH (corticotropin releasing hormone)

Gene set: Placental Choriocarcinoma
